Organism: Homo sapiens
Source: Probes & Drugs

Targets (7):
- MEN1 (menin 1): biochemical pActivity 5.4
- LMNA (lamin A/C): biochemical pActivity 5.55
- POLB (DNA polymerase beta): biochemical pActivity 4.35
- KMT2A (lysine methyltransferase 2A): biochemical pActivity 5.4
- CYP2C9 (cytochrome P450 family 2 subfamily C member 9): biochemical pActivity 6.1
- HTT (huntingtin): biochemical pActivity 6.25
- ALDH1A1 (aldehyde dehydrogenase 1 family member A1): biochemical pActivity 4.5

Compound: PD232833
